Organism: Homo sapiens
Source: CellMarker 2.0
Tissue: Bone marrow
Condition: Human papillomaviruses (HPV)

Marker genes (2):
- VIM (vimentin): experiment (PMID 33303976)
- CDH2 (cadherin 2): experiment (PMID 33303976)

Cell type: Mesenchymal cell, Bone marrow, Human papillomaviruses (HPV)
Cell Ontology: CL:0008019
Papers: E8-mediated activation of JNK drives EGFR signalling to promote proliferation and viral oncoprotein expression in cervical cancer. Cell death and differentiation 2020 (PMID 33303976)
